Organism: Homo sapiens
Source: Harmonizome dataset GO Biological Process Annotations 2015
Set type: biological process

Genes (199):
DMAP1, BECN1, SNX33, SMAD4, JUP, ICE1, DACT1, CSF3, ZPR1, PPP3CC, TLR7, MIEF2, ACSL3, PDPK1, PRKCI, FLNA, YWHAE, GREM1, E2F1, TGFB1, ABCA12, TEK, CEP290, WNT3A, CASP8,
SPHK1, CEP131, RHOA, PDZK1, IL23A, FYN, SORL1, MAPK8, TLR4, RHOG, RIGI, YWHAH, PARP1, TNFRSF1A, ZIC1, IGF1, BCL2L11, C2CD5, HDAC3, PIK3R2, MDM2, ITGA3, IL6, CAMK1, TGFB3,
IL18R1, KPNA1, PCM1, XPO4, OAZ2, MAVS, GPD1L, CCNB1, LEP, SFN, ITGB1BP1, SYNJ2BP, JAK2, CDK5RAP3, ANK3, BAMBI, AKAP6, EDAR, BMF, NMT1, PTGS2, UACA, ITGB1, PPP3CB, ARF6,
YWHAG, SLC51B, B3GAT3, PMAIP1, SMO, RAPGEF3, SMAD3, EGF, PCNT, TP53, GAS6, STX3, LIF, RBM22, TLR3, ECT2, BMP4, WNK3, CHP2, TENM1, MED1, PARK7, STING1, GPER1, CD2AP,
MYO1C, CDC42, TRIP6, ERBB4, IL18, EMD, SLC9A1, IPO5, PRKACA, STX4, CHRM1, PLK3, RBCK1, TLR2, DPP10, CDK5, SFRP2, YWHAB, CDC50A, TCAF1, CAMK4, EDA, PPP3CA, CDK1, PDCD5,
EGFR, MIEF1, RER1, RBPMS, CDC50B, KIF5B, BAD, BMPR1A, CD27, BID, YWHAZ, AKT1, NODAL, CIB1, CEMIP, IL12B, ANP32B, DAB2, CHP1, HSP90AB1, TRIM28, GLI3, TCF7L2, MFF, EIF2AK3,
PPP3R1, SHH, TFDP1, OAZ1, GSK3B, BCAS3, SEMA5A, INS, DLG1, RCC2, CDH1, KANK1, TREM2, CNST, NKD2, DYNLL1, SEC16B, RAMP3, TNF, FIS1, NLRP12, UBR5, IL1B, PIK3R1, MAPK14,
RAB29, BCL2, MTCL1, TNFSF14, HYAL2, CCL19, SIRT2, SORBS1, AKT2, CLIP3, RANGRF, TGFBR1, EPHA2, CDK5R1, TLR9, LACRT, VAMP2, YWHAQ, DYNLL2, TPR, TCAF2, CHERP, ARHGEF16, GZMB

Gene list: positive regulation of cellular protein localization
Link: http://amigo.geneontology.org/amigo/term/GO:1903829
